GO0031581 hemidesmosome assembly
Homo sapiens, miEAA, miRWalk GO mature

microRNAs (32):
hsa-miR-199b-5p, hsa-let-7b-5p, hsa-miR-205-5p, hsa-miR-10b-5p, hsa-miR-324-3p, hsa-miR-26b-5p, hsa-miR-98-5p, hsa-miR-181a-5p, hsa-miR-1-3p, hsa-miR-192-5p, hsa-miR-204-5p, hsa-miR-30a-5p, hsa-miR-155-5p, hsa-miR-215-5p, hsa-miR-16-5p, hsa-miR-148b-3p, hsa-miR-29c-3p, hsa-miR-15b-5p, hsa-miR-335-5p, hsa-miR-26a-5p, hsa-miR-124-3p, hsa-miR-34a-5p, hsa-miR-122-5p, hsa-miR-7-5p, hsa-miR-769-3p,
hsa-miR-218-5p, hsa-miR-92a-3p, hsa-miR-484, hsa-miR-10a-5p, hsa-miR-196a-5p, hsa-miR-615-3p, hsa-miR-32-5p
